# PDIA3

Organism: Homo sapiens
Source: miEAA, miRTarBase mature

microRNAs (18):
- hsa-miR-6077
- hsa-miR-8082
- hsa-miR-4653-5p
- hsa-miR-494-3p
- hsa-miR-3921
- hsa-miR-4502
- hsa-miR-7-5p
- hsa-miR-4273
- hsa-miR-330-5p
- hsa-miR-3134
- hsa-miR-301a-5p
- hsa-miR-520d-5p
- hsa-miR-4534
- hsa-miR-1-3p
- hsa-miR-301b-5p
- hsa-miR-524-5p
- hsa-miR-146a-3p
- hsa-miR-148a-3p
